Syndrome
Homo sapiens, miEAA, miRWalk Diseases mature

microRNAs (24):
hsa-miR-29a-3p hsa-miR-323a-3p hsa-miR-510-5p hsa-miR-532-5p hsa-miR-133a-3p hsa-miR-155-5p hsa-miR-521 hsa-miR-192-5p hsa-miR-141-3p hsa-miR-19b-3p hsa-miR-769-5p hsa-miR-449a hsa-miR-133b hsa-miR-200a-3p hsa-miR-603 hsa-miR-27b-3p hsa-miR-24-1-5p hsa-miR-125b-5p hsa-miR-200b-3p hsa-miR-34a-5p hsa-miR-302b-5p hsa-miR-802 hsa-miR-217-5p hsa-miR-562
